PMC9298903-JDV-36-462.nxml--Non Lesional HS Vs Healthy AGR Skin MAP3K14
Homo sapiens, Enrichr library Rummagene kinases

Study: PMC9298903
Set type: gene sets mined from supplementary tables of open-access papers
Resource: https://rummagene.com/

Genes (12):
- CCL2 (C-C motif chemokine ligand 2)
- CCL20 (C-C motif chemokine ligand 20)
- CD163 (CD163 molecule)
- CD4 (CD4 molecule)
- CD83 (CD83 molecule)
- DEFB4A (defensin beta 4A)
- DEFB4B (defensin beta 4B)
- IFNG (interferon gamma)
- LCN2 (lipocalin 2)
- RORC (RAR related orphan receptor C)
- TBX21 (T-box transcription factor 21)
- TLR2 (toll like receptor 2)
